Set: TG(14:1(9Z)/22:1(13Z)/20:3n6)
Species: Homo sapiens
Database: Harmonizome dataset HMDB Metabolites of Enzymes
Link: http://www.hmdb.ca/metabolites/HMDB48034
Set type: metabolite
Association: protein-metabolite associations by manual literature curation
Measurement: association by literature curation

Genes (34):
- MTTP (microsomal triglyceride transfer protein)
- PNPLA3 (patatin like domain 3, 1-acylglycerol-3-phosphate O-acyltransferase)
- MOGAT3 (monoacylglycerol O-acyltransferase 3)
- LPL (lipoprotein lipase)
- CPT1A (carnitine palmitoyltransferase 1A)
- DGAT2 (diacylglycerol O-acyltransferase 2)
- DGAT1 (diacylglycerol O-acyltransferase 1)
- LIPC (lipase C, hepatic type)
- APOC3 (apolipoprotein C3)
- CES1 (carboxylesterase 1)
- CPT1B (carnitine palmitoyltransferase 1B)
- APOE (apolipoprotein E)
- LIPF (lipase F, gastric type)
- LIPG (lipase G, endothelial type)
- MOGAT2 (monoacylglycerol O-acyltransferase 2)
- CPT2 (carnitine palmitoyltransferase 2)
- CEL (carboxyl ester lipase)
- PLB1 (phospholipase B1)
- P4HB (prolyl 4-hydroxylase subunit beta)
- PNLIPRP1 (pancreatic lipase related protein 1)
- LIPE (lipase E, hormone sensitive type)
- APOB (apolipoprotein B)
- LIPA (lipase A, lysosomal acid type)
- APOA1 (apolipoprotein A1)
- PNLIPRP2 (pancreatic lipase related protein 2 (gene/pseudogene))
- CD36 (CD36 molecule (CD36 blood group))
- MOGAT1 (monoacylglycerol O-acyltransferase 1)
- PNLIP (pancreatic lipase)
- PNPLA4 (patatin like domain 4, phospholipase and triacylglycerol lipase)
- APOA5 (apolipoprotein A5)
- MGLL (monoglyceride lipase)
- SLC27A1 (solute carrier family 27 member 1)
- CETP (cholesteryl ester transfer protein)
- APOA4 (apolipoprotein A4)
